Hematopoietic stem cell, Umbilical cord blood
Homo sapiens, CellMarker 2.0

Cell Ontology: CL:0000037
Papers: Human CMP-N-acetylneuraminic acid hydroxylase is a novel stem cell marker linked to stem cell-specific mechanisms. Stem cells (Dayton, Ohio) 2009 (PMID 19890979) | Expression of integrin alpha2 receptor in human cord blood CD34+CD38-CD90+ stem cells engrafting long-term in NOD/SCID-IL2Rgamma(c) null mice. Stem cells (Dayton, Ohio) 2012 (PMID 23165626) | Hematopoietic stem cells in neonates: any differences between very preterm and term neonates?. PloS one 2014 (PMID 25181353)
Tissue: Umbilical cord blood
Condition: normal

Marker genes (3):
- Integrin alpha-2: experiment (PMID 23165626)
- PROM1 (prominin 1): reported as CD133; experiment (PMID 25181353)
- CMAHP (cytidine monophospho-N-acetylneuraminic acid hydroxylase, pseudogene): reported as CMAH; experiment (PMID 19890979)
